Structure: ADF
Species: Caenorhabditis elegans
Database: WormBase anatomy annotations
Description: Neuron class of two neurons that have dual ciliated endings in the amphid sensillum. The endings are in the amphid channel, which is open to the outside. Processes from lateral cell bodies enter the ventral cord via the amphidial commissures and turn anteriorly to enter the nerve ring. The processes of ADF run near the outside surface and posterior face of the ring, in close association with those of AIZ. They meet at the dorsal mid-line and terminate; there is a gap junction at the point or contact. The main synaptic output is to RIA and AIZ; there are also synapses to SMB, AUA and RIR, usually in dyadic combinations with RIA or AIZ. AWB synapses onto ADF in several places,  and there are gap junctions to RIH, ADA and AIA.
Identifier: WBbt:0005660
Parent terms: is a amphid neuron; is a chemosensory neuron; is a serotonergic neuron
Child terms with annotated genes: ADFR (575); ADFL (691)
Further genes annotated only to more specific terms: 550

Genes expressed here: enriched, WBPaper00061340 (296):
her-1, C08F8.15, Y51H7C.15, F45D11.5, bmk-1, fbxb-37, tir-1, fbxb-40, T04D1.2, srt-28, duxl-1, ndc-80, T03F1.6, fbxb-35, C12D5.4, lbp-1, rbm-3.1, rnr-2, cec-8, gmap-1, tim-1, B0281.5, trt-1, Y116F11A.1, cya-1,
crn-1, cdk-1, fbxb-18, mcm-7, fbxb-10, K07A1.15, fbxc-29, F14B6.3, fbxb-78, C41D11.9, air-2, T27A1.2, mcm-5, fbxb-54, mis-12, srt-41, clc-24, fbxb-70, pif-1, K04G2.10, pcmd-1, fbxl-5, ztf-11, fbxl-2, C50F4.6,
C09G4.4, sto-1, fbxb-36, fbxc-25, gmn-1, F48E3.6, top-2, rnr-1, clec-12, F34D6.1, cav-1, F29G9.1, rgs-11, tofu-6, aspm-1, mix-1, pri-2, trr-1, srx-50, fbxc-14, fzy-1, ced-11, T05D4.2, mdf-2, ctf-4,
srt-42, nop-1, F55C9.14, fbxb-88, acs-4, hcp-6, mcm-6, C24H12.1, cnt-2, kbp-2, olrn-1, F39F10.4, F26F4.8, cht-1, citk-2, C06E1.1, rga-4, K03H1.7, mcm-2, fbxb-45, sdz-14, F49B2.9, rpa-2, chaf-1, hlh-14,
F57G9.3, fbxb-60, ify-1, C33E10.1, C39B5.2, F45C12.17, F21D9.11, fbxb-7, hlh-16, bub-1, sdz-28, ngn-1, fbxb-62, M01D1.12, dmd-5, R04A9.7, kle-2, sptf-1, C52A10.3, zen-4, ceh-43, div-1, cye-1, C08F1.10, fbxa-103,
lelo-4, skpt-1, hcp-4, hil-3, Y69A2AR.28, M03B6.4, hmg-1.1, erh-2, clec-196, T24B8.3, sas-5, fbxb-41, arrd-1, lin-53, Y47G6A.31, Y37E3.30, K01A6.5, skr-21, fbxc-20, gfi-3, cyb-1, unc-39, chk-1, dsl-2, F10C1.9,
fbxb-67, acs-2, rif-1.1, lelo-3, hasp-1, dsl-1, cutl-20, pup-2, zip-7, T27F6.1, hil-2, smo-1, sgo-1, fbxb-104, orc-1, C36B1.14, rba-1, ctf-18, Y45G5AM.5, bra-1, ctf-8, Y41D4A.3, col-111, dgn-1, rfc-3,
W04A8.1, his-32, C03D6.9, cpf-1, fbxb-108, tyms-1, Y17G9B.11, pcn-1, smc-4, W08F4.13, atz-1, lron-11, rfc-4, F15A4.2, ceh-37, lin-32, knl-2, lig-1, rol-8, T19C3.5, Y106G6H.16, Y75B8A.18, spdl-1, cyb-3, orc-3,
inx-2, his-3, pold-2, fbxc-36, fbxb-25, zeel-1, Y47D3A.1, M163.8, pola-1, cdt-1, clec-266, T25E12.6, his-24, sas-7, F58D2.3, C03C10.5, toe-2, F33H2.3, Y46G5A.8, K02B12.2, C43D7.8, capg-2, T19H12.2, ZK930.6, zyg-9,
sdz-4, Y82E9BR.17, Y71F9AL.6, mcm-3, F53H1.4, T28C6.10, ces-1, Y17G9B.2, cks-1, T02G6.5, sdz-5, fbxb-65, zig-4, T27F6.10, fbxb-100, fbxb-75, Y45G5AM.7, fbxb-51, gem-4, isw-1, vrk-1, lin-35, mom-5, fbxb-11, rbm-3.2,
mcm-4, cdl-1, fbxb-26, set-1, hcp-2, fbxb-107, fbxb-15, atg-10, C40A11.4, fbxb-52, rnst-2, W04A8.3, C08F1.6, F33E2.5, cdk-2, fbxb-66, zip-8, K12H6.6, unc-84, F44E5.5, cyd-1, unc-61, jmjd-3.2, F22E5.20, mel-28,
Y71F9AL.7, fbxc-18, fbxb-19, nhr-67, fbxb-71, fbxb-8, T24C4.2, fbxb-1, tost-1, Y23H5A.2, rpa-1, fbxb-102, Y82E9BR.1, ced-8, sws-1, F36H5.13, Y94H6A.3, hsp-16.41, rsa-2, Y27F2A.8, ins-2

Genes expressed here: enriched, WBPaper00061340; WBPaper00061651 (4):
kvs-2, droe-4, B0222.1, fbxb-72

Genes expressed here: enriched, WBPaper00061651 (163):
Y41E3.5, F17C11.11, nhr-138, C01G12.7, R02F11.2, F45E12.6, Y22D7AL.16, unc-54, srsx-28, F19C7.8, W05E10.2, C42D4.18, twk-14, nlp-47, nlp-3, lntl-1, cah-4, tph-1, osm-6, ins-24, ins-3, B0205.13, C08G9.1, lgc-20, W05H9.3,
W05F2.7, nhr-167, nhr-100, cyp-36A1, C31H2.3, dyf-3, Y53F4B.45, nlp-71, ins-18, flp-21, M03B6.1, odr-4, C01G5.5, T22F7.1, daf-28, T05G5.5, F38B7.3, M04D8.7, rfip-1, che-13, Y17D7B.10, C14B1.3, F09E10.5, T23F2.3, ZC132.9,
C53C7.5, C35E7.11, ZC239.5, snt-4, fmo-5, bbs-5, srxa-2, Y38H6C.8, srv-28, dgs-1, Y9D1A.2, F10E9.1, hlh-30, T02G5.3, K07C11.10, srsx-29, C49G7.10, asg-1, C25E10.10, osm-5, R10F2.4, C04E6.8, elc-2, cyp-33C8, C25E10.11,
ZC13.10, lin-15B, bbs-4, ZK813.5, lit-1, ift-74, sre-13, F20G2.6, hot-9, swm-1, Y41E3.6, C27H5.6, rgs-2, dyf-13, zchc-1A, E02A10.3, D2063.1, C33A12.4, K02D3.1, arl-3, C15C7.4, srx-12, srn-1, cat-4, R102.2,
R102.1, pfn-3, srsx-32, lin-15A, fbxa-36, rab-37, irg-2, mks-2, ZC443.4, dyf-1, mps-1, nssp-28, srsx-27, C25E10.8, M01H9.3, nssp-67, glb-25, ift-20, ZC132.11, bbs-8, ccpp-1, linc-7, ZC132.3, taap-1, W01B11.6,
F14D7.12, melo-1, F46A8.13, F21C10.3, abhd-5.2, F58B4.6, C33B4.4, xbx-3, nhr-105, F44G4.7, F49E8.6, C25H3.10, ceh-19, fbxa-24, C30F8.3, F18A11.5, xbx-9, ift-81, ags-3, nssp-63, F02D8.1, Y50D4B.1, R53.8, nhr-158, mdl-1,
C27A2.8, rgs-3, F02E11.7, znf-474, ifta-2, nhr-44, irld-34, T06G6.3, F28D1.6, wdr-54, Y37F4.1, C56G2.9, lag-1
